Gene list: GATA3-19796622 (part 1 of 2)
Species: Mus musculus
Database: Enrichr library ESCAPE
Study: PMID:19796622
Set type: gene sets from embryonic stem cell studies: binding targets, perturbation responses, interactions and screen hits
Resource: http://www.maayanlab.net/ESCAPE/

Up-regulated or higher (2428):
Cdk20, Sema4c, Habp2, Hspb1, Prkar1b, Pramel13, Itih5, Pde4dip, Styxl1, Slc25a24, Gdpd5, Entpd7, Tpo, Lypd3, Myh9, Cfap157, Slc16a5, 4930578G10Rik, Hes1, Tmub1, Pigz, H2bc3, Phactr1, Entpd2, Smpd1,
9530039L23Rik, Rasd1, Jade3, Clic5, Ephx4, Cln8, Prss40, Fhip2b, Slc33a1, Slc40a1, 2310014F06Rik, Abcc5, Brdt, Hapln3, Pdzrn4, Sftpd, Naaa, Pgc, Slc9a9, Lpcat1, 4931406H21Rik, Reep5, Ssxb13, Cdc42ep2, B3galnt1,
Nol4l, Laptm5, Padi1, Cyp2d26, Wdr81, Pparg, Capn1, Lrrc23, Ppp1r13b, LOC631151, Rtn1, Cebpa, Ikbke, Ptprb, Smim24, Wfikkn1, AU021092, Tslrn1, Pltp, Sobp, Or5w18, Nucb2, Dennd2b, Rgl1, Osgin1,
Ldhc, Cd300e, Slc25a22, Spesp1, Clic6, Stra6, Slc44a1, 4831410D14, Copz2, Defb25, Farp1, Islr2, Ocm, Tk1, Rbm20, Smad3, Zfyve26, Fbxl8, Akap5, Leprot, Ctif, Cpxm1, Aldh1l1, Gcnt1, Pyy,
Triobp, Ostf1, Far2, Frmd6, Pmm2, Rasl2-9, Plxna2, Cilp, Phldb2, Ca5a, Chst5, Fxyd3, H2bc12, Eogt, Klk5, Lhx9, Defb13, Tnfrsf17, Slc16a6, Hgsnat, Abcb11, Gprc5c, Lats2, Mfsd1, Ripor2,
Cacna1s, 1110034N17Rik, Trim43b, Khsrp, Dcc, Prtn3, E030013I19Rik, Slc38a5, Cib4, Calcoco2, Gcm2, Cdx2, Stx2, Dcbld1, Card10, Micu1, Foxl2, Selenon, Zim1, Lsp1, Mgll, Flrt3, Cpeb4, Fbxo17, Tax1bp3,
Phc3, Tbrg1, Slc5a3, Scpep1, Or8b40, Lmod3, Wnt4, Eepd1, Parvb, Adamts18, Slc22a3, Phkg1, Fem1b, Carns1, Adora1, Ptar1, C1qtnf6, Fgfr4, Dsc2, Sidt2, 2310069B03Rik, Slc23a3, Clip2, Cd63, Ankrd2,
Tbx3os1, Gm5891, Krtap4-13, Kcnn2, Dbhos, Btn1a1, Elovl6, Erbb3, Sh3glb1, Ccdc180, Tsc22d1, Fez2, Lamp1, Rnf213, Tbx3, Xlr5c, Eya1, Mertk, A330049N07Rik, Alyreffm2, Tgfbr3, Rhox5, Ephb3, A030005L19Rik, Zfp217,
3830403N18Rik, Gpr37l1, Lmo2, BC037032, Prkar2a, Gpx8, Rhpn1, Zbtb44, Kif28, Sycn, Ctsb, Sphk1, Nudt4, Col4a2, Cst13, Stard4, Rab11fip4, Rnf207, Elmo3, Gdf11, Ripor1, Fabp3, Ddr2, Ppm1l, Dpagt1,
6030407O03Rik, Lama1, Ttc9, Qki, Pnma5, Ttll10, Sh3rf2, Krt18, Cep57l1, Slc34a3, Kcna6, Slco2a1, Trpm7, Prr9, Ankrd22, Gtf2a1l, Tmed2, Rnf185, Wnk2, Speer5-ps1, Diaph2, Eda, Chct1, Ogt, Ermn,
Dusp12, Rgcc, Efemp1, 3100003L05Rik, Gjb4, Timd2, Znrf2, Naalad2, Anxa5, Tmem116, Casp14, Vps4a, Rab13, Gmppb, LOC674794, Cntnap3, Fasl, Adgrf5, AU015836, Lcp1, Cdkn3, Fmn2, Rnf19b, Slc25a20, Xiap,
Tubb2a, Kalrn, Tex264, Sp110, Cbfa2t3, Ypel2, Prickle2, Apoc1, S1pr5, Chga, Htr1d, Crygn, Keap1, Plcd4, Spint5, D430001F17Rik, 9430047G12Rik, Tnfrsf1a, Myo18a, Clic1, Ppp3r2, Hgd, Sirpa, Snai1, Fads3,
Scamp1, Tmt1b, Snx1, Inafm1, Klk7, Atp13a3, Hbb-bh1, Slc7a1, Cited4, Cpn1, Cdhr5, Xlr3a, Srgap1, Prdm9, Or4d6, Defa4, 6720468P15Rik, Scara5, Pramel3a, Npc2, C030027H14Rik, Slc16a9, Dnase1l1, Asgr2, Mgarp,
Hps6, Pik3r1, C1qtnf9, Inpp4b, E130018N17Rik, Ninj2, Xlr4a, Ascl2, Cetn4, DBPHT1, Oacyl, Ntn3, Clmp, Cdc42ep3, Exph5, Ttc12, Rnf144b, Ldlrap1, Col5a3, Psap, Letmd1, Vmn1r227, Efr3b, Mrgpra4, Rapgef2,
Anxa9, Nherf4, Ugcg, Prss35, Shtn1, Fam90a1b, Dnaaf19, Eps8l2, Calml4, Ulbp1, LOC432488, Igkv8-19, Adamts7, Ctsd, Galnt2, Bmp8a, Pter, Wnt9a, Klhdc7a, Mbnl3, Ctsc, Vamp8, Nxf7, Tmtc4, Or10al4,
Zfp353-ps, Prss8, Itih3, 4931420L22Rik, Gdf5, Tdpoz3, Glrx, 5830407P18Rik, Dppa1, Pdgfa, Cideb, GM1387, Smad6, Itpripl2, Rap1gap2, Inka1, Tjp3, Prep, Col16a1, Agpat2, Dmgdh, Spef1l, Col4a1, H4c17, Grin3a,
Kcnip3, AF067061, Rnf103, Asb16, Slc6a8, Slco4c1, Eif1a, Mst1r, Vdr, 1810062G17Rik, Zfp36l3, Cklf, Nr2f1, Rgs14, Arid3a, Maml3, Pcbd1, Cpeb1, Ncoa4, Mrgprf, Tsen2, Uap1, LOC433944, Plod2, Spsb1,
Pxk, 1700003E24Rik, 6430548M08Rik, Cpeb2, Fes, Emx1, Amz1, Prr15, Llgl2, Pla2g4e, Cxcl5, E430024C06RIK, Serpinb6d, Ceacam19, Chrna4, Vwce, Wdr45, 1500002C15Rik, Meis1, C1ql4, Pyroxd2, Nod2, P4hb, Map3k4, Ackr3,
Klhdc1, Opn3, Irx3, Trim43a, Agpat1, Epm2a, Dpf3, G0s2, 2200002D01Rik, Wdr72, Nptx1, Fgf10, Peg10, Baat, Scd1, Inhca, Klb, Exoc3l4, Zbtb42, Apobec2, Bcl9l, Dapk2, Tcstv1a, Asap2, Tcn2,
2900052L18Rik, Plac1, Tet2, Itsn1, Slc22a15, 1700056E22Rik, Artn, Slamf9, Arpc2, Slc3a1, RP23-233B9.8, Fbxo15, Misp, Slc18a1, C1qtnf2, Entrep1, Myh4, Isl2, Resp18, Ccser1, Neurl1a, Snx21, Tfap2a, Bace2, Igfbp5,
2810455O05Rik, Tbx18, Sack1g, Dact2, AA414992, Podn, Pfkfb4, Dnah2os, Cdipt, Slc28a3, Lpin1, Mapt, Tceal9, Vgll3, Fbxl12, Cmah, Tbc1d2b, 5033406O09Rik, Trim14, Gpat3, Rasgef1a, Saraf, Proca1, Pcdh12, H2-M10.1,
Cd99l2, Folr2, Dok4, Syt13, Lsamp, Galnt3, Akr1c12, B3gnt8, Kcng1, Mansc4, Tfeb, Sorbs1, Slc35g1, Wnt3a, Ercc4, Creb3l4, E130006D01Rik, Nrg2, Sh3bp5, 8030474K03Rik, Fut2b, Higd1b, Cldn10, Inpp5j, Tgfbr2,
Cobll1, Shisal1, Or13g1, Mindy2, Khnyn, Cysltr2, Gaa, Fgfr2, D7Zem2, Prr33, Tsga8, Hpse, 9030613N10Rik, Hspa5, Slamf8, 2310065F04Rik, Eml1, Abr, Apol8, Lrrc15, Dnah10, Mtmr12, Ssh3, Erg, Gpcpd1,
Scn4b, Dnajc22, Prickle3, Tmem106a, Gabrd, Lcp2, Pif1, Nat9, Rpia, Sh2d4a, AU018829, Eif2s2, Gm38407, Ighv3-5, Cfap96, Wnt7a, Gm5301, Rab11fip5, Renbp, Stk4, Sh3bp1, Gpc1, Tdpoz5, Hspa1b, Samd5,
Dnajc1, Crygf, Nck2, 2510009E07Rik, Ets1, Nos1, Commd7, Gna12, Ptges2, Dmkn, Ntf5, Dkkl1, Tuba8, Ca15, Uap1l1, Mogat2, Mgat4b, Sp140l1, Zfy2, Airn, Xpnpep1, Ly6a, Morn5, Tdpoz2, Slc46a1,
Slc5a5, Or10ak11, Sack1b, Sel1l, Lpl, Myo18b, C130073F10Rik, Ldlrad2, Kcnn4, Taf7l2, E330016L19Rik, Lims2, Rell1, Tmem231, Lefty2, Wfikkn2, Ooep, Frg2f8, Ramp2, Grk3, Lta, Krt84, 2510039O18Rik, Dram1, Abcc3,
Or10a5, Myd88, Hmx1, Stk33, Zfp9, Ephb2, 4930579K21, Cdkn2c, BC046404, Phf19, Relb, Itgb3, Cidea, Dnpep, Flvcr2, Pla2g4f, Nutf2, Cdx1, Jun, Ffar2, Klhl29, Plxnd1, Agpat4, Pramel6, Arih2,
Aqp3, Cmtm7, Tesl1, Acsm1, Dbndd2, 9130230L23Rik, BC061212, Srr, Pias3, Zbtb10, Tmem102, Tom1l2, Cdk2, Adam32, BC026513, Iqsec1, Spry3, A530040E14Rik, Best2, BC025446, Ddit4l, Tbc1d12, P2rx4, 5930403L14Rik, Ppbp,
Spns2, Ppp1r2-ps7, Creb3, Pgf, Gm5190, Mvb12b, Ptgfrn, Krt35, Magea9, Rhox4d, Zfp560, Gm5622, Sgsh, Phyhd1, 1700088E04Rik, BC023829, Wnt16, Tdpoz8, Tlx1, Clec2l, Mgat5, Plpp5, Amdhd2, Nid1, Ly6k,
Wdr91, Tbc1d8, Hmga2, Lman1l, Snx25, Galntl5, Mydgf, Bahd1, 5430427N15Rik, Rfpl4b, Hlx, Tmem9, Slc8b1, Bad, Prok1, Gm16478, Ramp1, Slc37a4, Neat1, Cel, Cited1, Cmtm8, Spi1, Speer4cos, Col17a1,
BB166591, Pcgf5, Ptpre, C86695, Pdzk1, Hcfc2, Cgnl1, Cdo1, Tmed10, Krtap5-1, C1rl, Serpine1, Tcstv3, Fsd2, Slc44a3, Hand1, Pdia5, A430060F13Rik, Cstb, Naip5, Cd46, Map1lc3b, Myl4, Prkch, Lgals4,
Foxj1, Cfap90, Klf5, Potefam2, Sowahb, Rtn4rl1, Lrig1, 4931432P07Rik, Lbhd2, Nipal1, Vwa3a, Tgoln1, Ctdspl, Nfatc1, Chrng, 1700030J22Rik, Speer9-ps1, Hsd17b6, Irf2, LOC675962, Tpcn1, Wscd2, Ppp1r3b, Hspb3, Hmga2-ps1,
Meltf, Adgra2, Rec114, Cd8b1, Fgf3, Crtc3, Gsn, Cebpb, Il6ra, Chst15, GM7963, P3h2, Tfcp2l1, Sec23a, D230046O15Rik, A230055J12RIK, S100a11, Pxdc1, Adra2b, GM1592, Duxf3, Hipk3, Arhgap29, Mob3c, Tamalin,
C130021I20Rik, Fam20b, Mical2, Tnfrsf21, Bmi1, 9430097D07Rik, Iqgap2, Rhbdf2, Ccl17, Asb17os, Ffar3, Rnasel, Ctdsp2, Dlx3, Abcd1, Fahd2a, Gm2a, E330010L02Rik, Pramel48, Homer2, Cpd, Grik4, Tmprss4, Atn1, Ndufa3, Saa3,
Adam10, Clec10a, Atp9a, Plekhm2, Esx1, Erln, Prph, Sh3tc2, Crb2, Gm14015, Nipal2, Spaca3, Gm7898, 2810416G20Rik, Srgn, Gucd1, B930082K07Rik, Arhgap18, Nat2, Klf6, Vgll1, Itga11, Plpp6, Sdc4, Wnt7b,
Psd, Slc9a6, Zmiz1, B4galt6, Limch1, St3gal1, Emilin1, BC016495, Map4, Tcta, Tacr2, Tnik, Mospd1, AI427809, Rbbp7, Hs3st1, H4c2, Adh1, Mir503hg, E030047P09Rik, Ephx3, Mmp9, Arhgef5, Serpinh1, C5ar2,
H2-Ab1, Hic2, Pard6b, Ano2, 5730510P18Rik, Smim1, Gm5576, Acer1, Shbg, Rassf8, Gng2, Ehf, C2cd4a, Lhfpl1, Cystm1, Crygc, Prss12, Acp3, Fhod1, Lgals2, Cd55, Ubtfl1, Ankk1, Slc22a28, Gm973,
Snx6, Tle6, Mtus2, Hacd4, Atpsckmt, Rhox4a, Krt7, Treml4, AA619741, Tmod4, Zc3hav1, Comt, Ckb, Hs3st3b1, Gm11545, Adcy4, Iqcf5, Cln6, Arhgap25, Abhd3, Ccdc150, Lgals1, Gba1, Gm5409, Emp2,
AU015228, Ica1l, Ggt1, Zfp641, Ephb1, E330037M01Rik, Aqp8, Aif1l, Comp, Kcng4, Tuft1, H2ac19, Zfp781a, Clic3, Pld1, AI836003, Ric3, Lonrf1, Unc5cl, Gm8613, Asb8, Lurap1l, Htra4, Slc22a21, Tpbg,
Traf5, Amot, Ap1s1, Cast, Pabpc6, Foxq1, Usp17lc, Xlr4c, Dusp4, Tnni2, Chsy3, Dyrk4, Slc4a2, Dnase1, Ptgr1, 1700016D02Rik, Adgre5, Mpp4, Blvrb, Ube2h, Dock8, Nme5, Pkd2l1, Smarca2, Rab20,
Rhox6, Lrrn4, Prkci, AW011956, Sh2d3c, Stom, Mex3b, Scaper, Ube2q2l, Slc6a9, Htra1, 6030438J01, Aard, Ndrg1, Spaca1, C79122, Gsta2, Gfi1b, Grina, Diaph3, Chpf2, Fhip1a, Bmp7, Gask1b, Lgmn,
Arsj, GM9422, Cdc42ep1, Psd4, Slc35g2, Fam219aos, Plin3, Acp7, Tmem213, Or1e1, Arnt, Iffo1, Btn2a2, AY761184, Slc2a3, Ppp1r3d, Amigo3, Fam25a, P4ha1, Mustn1, Bcorl1, Dnah6, Kcns3, Arhgap45, Lonp2,
Txndc12, Alox12, Isx, Trim72, Nuak1, Creg2, Lonrf3, Ccdc190, Abhd5, Dhh, 2200002J24Rik, Emc9, Gjb5, 4930579K19Rik, Caskin1, 1110002O04Rik, Mxd3, 1700016G22Rik, Sez6, Cstdc1, Zc3h7a, BC043934, Or1e17, Ankrd1, Mllt3,
Fmr1nb, Sox6, Hesx1, Dennd1a, Cstad, Kdelr1, Ebp, Hoxa10, Dnajc3, Dolk, Tmem45b, Mob3b, Nckap1, Mrpl23, Tnrc18, Cyp2s1, Cyb5r2, Aox1, Myh8, Foxs1, Slc45a2, Efna3, Gabra1, Tmem92, Spty2d1,
Il17f, Col27a1, Slc38a12, Brip1, Serpinb9g, Nr1h4, Ctsh, Cxcl11, 4831426I19RIK, 9030619P08Rik, Vnn1, Rxra, Ulk4, Asic3, Vax2, Sprr2a1, Grn, Eea1, Ttc28, Qng1, Alg5, Ahsp, LOC676330, Triml2, Ly6g6e,
Ifi30, Slc26a6, Zdhhc14, Mafb, Rab3il1, Snx3, Bcl2l14, Fam107b, 9130001E16Rik, Serinc2, Cyp2c23, 4833445I07Rik, Ctla2a, Trav13-5, Wnt6, Tfec, Fhl2, LOC625360, MCG_21548, Tmem9b, Pnma8b, Snx4, Dkk1, Efnb1, Hid1,
Pbxip1, Wnt11, EG665756, Chst13, Apoe, Mmp12, Mme, Atf6, Csnk1e, Csnk2a1, Ttll3, Frmpd1, Qpct, Casr, Fbxw27, H4c3, Slc22a30, Apol10b, Prdm6, Chrm3, Pdc, Adcy9, 1700013G24Rik, Plin2, Gpha2, Sema3f,
Ift70b, Ccr7, Pnliprp2, Retreg1, Nfxl1, Parp4, Esrp2, Pibf1, Snrpc, Patj, Or6c5c, Abca5, Podxl, Wwc2, Tagln2, Lhfpl2, Gm7929, Galk1, Tmod3, Itgb4, Xkr9, 1700013H16Rik, Prex2, Crygd, Pink1,
Rere, Cyp4f14, Lhx2, Dlx1, Lyn, Adcy2, Dgka, Slc7a9, A730054J21Rik, Wwtr1, Slco1b2, Slc16a4, Mgst3, Dixdc1, Nupr1, Myo1h, Rimbp3, Sparc, Cidec, Cdc42bpa, Helz, Mtarc2, Rp2, Gm4779, 3110004A20Rik,
Proser2, Dnaaf9, Ccdc126, Zfand3, Arhgef26, Chdh, Ttyh2, Tspan1, Nlrp4c, 9030625G05Rik, Omt2b, Id3, Tsx, EG226955, Pfkfb2, Guca1a, Or10al2, BC080695, Pard3, Mvp, Endod1, Fut4, Xbp1, Speer4e1, Lgals8,
Vps37c, Il17rb, Dgkk, Pgm5, Lmo1, Adam8, Espn, Pcdh19, Pmepa1, Erp29, Flnb, Crip1, H3c13, Cd9, Acta1, Olfml2a, Rab32, AI464131, Pemt, GM799, Urgcp, Rbms2, Shisa4, Sapcd1, Ltbr,
Emc7, Ticam1, Spns3, Tex101, Gpr171, 1700003I16Rik, Znrf4, Ugdh, Kirrel1, Bace1, Pxylp1, Atp2b2, Xpnpep2, Gm7696, Bag2, Zfp202, Fcgr3, Gm4840, Tmem53, Slc24a3, Cbx4, Htatip2, 2810032G03Rik, Spz1, AW555464,
Slc39a5, Papss2, E030044B06Rik, Or52p2, Cyba, Tlr2, Slfn4, Gpr156, Becn2, Plekha6, Tmem37, Osbpl8, Trib1, Trmt2b, Abcg5, Zkscan1, Vav3, Niban2, 2500004C02Rik, Irx4, Whamm, Glipr2, Adh7, Otop2, Rab3a,
Smim5, Chst12, 2210016H18Rik, Ceacam10, Arid4a, A430108G06Rik, Hnf1b, Anxa2, Msra, Rflnb, Ndrg3, Apbb1, Rrbp1, Tmlhe, S100a13, Mocos, Jcad, 1700052K11Rik, Tcf23, Zfp383, Gzmn, Zfp516, Or2t29, Klra7, Igsf11,
Ncmap, Actg2, Tceal5, Phyh, Myo1d, Zfp563, Ropn1l, Erf, Nbl1, Epb41l1, Fam78a, 4933408N05Rik, Ccdc70, Ccdc172, Cldn4, Des, Cd82, Plscr2, Ca8, Rab37, Or1e1c, H2bw2, Lrtm2, Depdc5, Wnt2b, Dusp10,
Ccdc167, 1500009L16Rik, Slc7a8, Cracdl, Sox17, Vit, H2-Eb1, Spic, Serpinb6c, Kdm6b, Kcnc1, Tmem117, Slc6a13, St3gal6, Dppa3, Gm839, Xist, Senp7, Barx1, Pdhx, Crat, Kif27, Kctd19, Ssxb1, Cox7a1, Fam114a1,
Fat3, Agxt, Aebp2, Myo6, Ca4, Kif16b, Apbb1ip, Idh3b, Kmt2c, Slc22a20, Rnf152, D17Ertd165e, Camk2n1, Ninj1, Gm7247, Gnrh1, 2310008N11Rik, Nagk, Susd2, Trex1, Myl10, Ugp2, Epha4, Nt5e, Elmod1,
Lhx1, GM1467, Zfp503, Spata20, Afmid, Zfp78, Klhl6, P4ha2, Foxd1, Cpm, Aldh1a3, Cep112, Alas2, Lhfpl5, Entpd1, Sct, Prxl2a, Padi6, EG546540, C2cd4d, Spag9, Surf4, Hydin, A330009N23Rik, Fam161a,
Flt4, Nfatc2ip, Inafm2, Lgals6, Cst3, Mcpt-ps1, Aph1b, Msh5, Bank1, Trp53rkb, A430033K04Rik, App, Or6b13, Anxa4, Wfdc12, Fam24b, Cxcl14, Glb1l2, Raxos1, Axin2, Bend5, Epop, B4galt1, Mmp23, Lrp10,
Tmem82, Trim38, Pdgfrb, RBMY1A1, Rhou, Igf2os, Cst9, Gm9124, 6330403L08Rik, Ctsg, Prrg2, Pgam2, Pmp22, Maged2, Fbxo48, Fbxo27, Sox7, Elf3, Dsg2, Kctd10, Or4d5, Or5m5, Cd52, Fhdc1, Irs3,
Amy2b, Gm5, Dleu2, Gulo, Fndc3b, Gm13032, Nxpe4, Tnnt3, Sri, A630044M17Rik, Gpr146, Bhmt2, Klk6, Echdc3, Havcr1, Tbx1, Prr15l, Lpar3, Pmvk, Samd14, Atp2c2, Oplah, Slc6a14, Apol7e, Zfp324,
Tmem243, Fam234a, Pla2g4c, Kcnab2, Pou3f2, Tcstv6a, Aloxe3, Sntg2, 2900026A02Rik, Ly6c2, Krt23, Slc41a2, Evi5l, Gja4, Mpp1, Prrt4, Rab9b, Fthl17a, Hey2, Kyat3, Dnah7a, Slc22a23, Mmaa, Lmx1a, BC034090,
Tspear, GM257, Nlrc3, Me1, Camk1, Mppe1, Krt8, BC051019, Fgf22, Ccnd3, Tradd, Frk, Tspan32, Klk1b22, Rnf223, Sult5a1, Lrp2, 4930430J02Rik, Sync, Vwa5b2, Gpx2, Trak2, Rcn3, Itga3, Gsto2,
Amy1, Ncoa6, Lsmem1, Bmp1, Nxf2, Atp1b1, Slc17a5, Adprhl1, Usp9y, Cd200r2, Cubn, Lrrn4cl, Pmfbp1, Sccpdh, Cox8c, Mgp, Batf2, Aox3, Atp6v1c2, Rbm47, Slc25a4, Tgfbi, Gm38416, Mmp15, Fam151b,
Hs3st6, Pramel31, Cndp2, Ifng, Gprc5a, Map3k5, Srcap, Wipi1, Ralgds, Rassf4, Entpd3, Mthfr, G430049J08Rik, Ddhd1, Slc30a2, Usp2, Raet1d, Ankrd35, Gm6189, 2310030G06Rik, Dubr, Hspa12a, Hebp1, LOC665678, Calm3,
Ggta1, Man2a2, Dnajb13, Idh1, Camk4, C3ar1, Reep1, Slc51a, Mep1b, Them5, Rab5b, Tmem140, Rab3b, Sertad1, Pecam1, ABPA, Myo1b, Camk2a, Ralb, Cfc1, Slc60a2-ps1, Th, Raet1c, Il1r2, Hat1,
Pygl, Dnajc4, Mbnl2, Serpinb9b, Dap, CYPT8, Fxyd5, Or8b35, Tcte2, Serpinb3c, Nemp1, Ppp2r2c, Phaf1, Thbd, Dnm1, Nfix, Col26a1, Mfsd11, F730043M19Rik, GM4358, Anxa8, Tmem63c, Glud1, Nedd4l, Slc19a3,
Cpt1a, Pcsk6, Asb10, Tmem144, Trabd2b, Antxr1, Tdpoz1, Nt5dc3, Hpx, Il10rb, Itih6, Fgf1, Poglut3, Card11, Gzmm, EG666692, Nfam1, Slc41a3, Muc13, Sash3, Bmp2, Pycr2, Chi3l1, Fxyd4, Glrx2,
Hip1, Fndc3a, Fhit, Dlx1as, 1700069L16Rik, Zscan4c, Kcnk6, Cmtm5, Plod1, Khdc3, Foxj2, Slc30a4, Bpi, Gata3, Obox6, Mycbpap, Fabp4, Ca12, Eci3, Zfp655, Ehd1, Bfsp1, C130075A20Rik, Gdf9, Rps6ka1,
Scn1b, Ca10, Bmper, Gm16063, Mylpf, Myo7a, 2210409E12Rik, C1s1, Fut8, Fmo5, Rgs7, Tmem171, Gm4567, Cxcl10, Kl, Syt17, Tbc1d24, Egf, Gm8016, Abcg4, Lrrc8c, Phf11c, Msl3, C230075M21RIK, Nmnat3,
Art4, Lrmda, Klhl13, Pdgfrl, Adgrg6, Alyreffm14, Fam161b, Slc5a6, Sh2d4b, Tead4, Col20a1, Nol3, Atg4c, Tinagl1, Krt73, Nrg1, C2cd2l, Hbb-b1, Gfpt1, Unc5b, Mt1, Man1c1, Tlnrd1, Dnmt3a, Cr1l,
Pcmt1, Galns, Rcn1, Rcan1, Zdhhc2, Arpc1b, Scube2, Ahnak, Gata4, Rundc3a, Slc35c1, Afap1l2, Tnfaip8l1, Cysrt1, Dnajb11, Creg1, Or8b101, 4831440E17Rik, Cic, Erlin1, Duoxa2, Synpr, Clmn, Klf17, 1700025G04Rik, Ubald2,
Vwa7, Elk3, Vangl1, Pdlim4, Slc37a2, Capn5, Psma1, 1700018M17Rik, Atosb, EG668730, Akt1, Ptpn11, Nedd9, Tmem218, Zfp704, 4930455B14Rik, Apon, Eif1ad15, Furin, Snai2, Harbi1, Nat8f2, Fads6, Usp43, Tac2,
Dusp8, Or1x2, Cbx8, Myh11, Pramel7, Ctf2, Mapre3, Dab2, Myo1a, Trim29, Sp140l2, Rab30, Rnf112, Rsph9, Cdx4, Foxa2, Rnpepl1, Runx1, Txndc11, Wsb1, Lrrk1, Dusp18, Anxa10, Fbp1, Rlbp1,
Abhd6, Bag5, 1810019D21Rik, Asns, Atg16l2, Tdpoz4, Larp4b, Bcl2l15, Rfk, D630036G22Rik, Speer4d, Fam181b, Gsdma, Blvra, Or6c217, Gadd45b, Synj1, Tmprss2, Nat8, Pkib, Atp6ap1, Eln, Tns4, Stxbp5, Krtap1-4,
Syngr2, Mtnr1b, Esyt1, Spaca9, Kdelr3, Tmem150a, Ltc4s, Abca4, Colq, Arl4c, Traf1, Jak2, Smim14, Slc46a3, Gata2, Slc35f6, Lcor, C130089K02Rik, Slc6a3, Mkrn2os, Cldn23, Arsi, Trim8, Bex3, Trpv5,
Grid1, Gng13, Mbd2, Elovl1, Bag3, Slc38a3, Kif26b, 4930503E14Rik, Rnf222, Cmbl, Usp3, Nppb, Fam236c, Itm2b, Dnah2, Commd3, Sqstm1, Pik3r6, Tmem198, Prl4a1, Milr1, Dusp9, Lrpap1, Sack1e, Nudt22,
2210408F21Rik, Invs, Ifnk, Or8g34, Angptl3, Hepacam, Rab11fip1, Plekhg3, Rab27a, Cst7, Phc2, Slc7a6, Gjb3, Dbx1, Plscr1, Rgn, Rreb1, Fundc1, Bik, Nr3c2, Wfs1, Bmp8b, Acot11, Dnm2, Gpr20,
Pgm2, Fscn1, Cpq, Ablim1, Npl, Rnpep, Sgce, Shroom1, Slc43a3, Gabarapl2, Slc17a6, Bhmt, Rflna, Fam110c, Or4f6, Mt4, Acss1, Rhox9, Or6c215, Usp17lb, Gjb2, Slc5a11, Pramel17, Alpl, Ubash3b,
Adam15, Cnbd2, Prokr1, 1700016J18Rik, Ctsl, Niban1, Dmrt3, Rasl10a, SI, Abcb5, Galnt16, Slc2a6, Saa2, Ccdc68, Foxc1, EG640613, Etnk1, Cfap20dc, Dynlt3, Irx2, Calhm5, Il17rc, Pla2g15, Vtcn1, Msln,
H4c9, Hoxd8, Fam3b, Nup62cl, Mfsd12, LOC665635, Ppp2r2b, C78662, Icam4, Ssr4, Dst, Zcchc13, Ptbp3, Igf1, Noct, BC053393, Tead1, Foxg1, Neurl1b, Pank3, Foxc2, Tacstd2, Atg2a, Fam53b, Aspa,
Hoxc4, Capn6, Ap3b2, Or8b57, Tspan18, Rab29, Tssk5, Cmtm3, Cyp2a4, Irak4, Gm8229, Arpin, Usp17la, Cd8a, Arhgap17, Ccl3, Gmip, Pold4, Cyp26a1, LOC639639, Hexa, Tmbim1, Tmtc2, Slc38a4, Camsap3,
Nol4, Cltc, Semp2l1, Slc36a2, Sema3b, Suox, Ap2s1, Tppp3, Cited2, Baiap2l1, Sh3tc1, Lmna, Susd3, Baiap3, A330044H09, B4galt5, Ct45a, C1qtnf12, Nqo1, Ciz1, EG665458, Arhgap42, Spdye4b, Ust, Pag1,
Gm807, Kank4, Dnajb14, LOC236220, Lgals3, Foxf2, Tnfrsf13c, Bmp6, Tex12, S100a16, Mpc2, Ppfibp2, Ak3, Col13a1, AF067063, Card9, Mesd, Slc6a12, Lamb1, Shkbp1, Gata1, Wdr95, Arhgap33os, Nckap1l, Acot3,
Tex13b, Fam219a, Abca3, Mir22hg, Tfap2c, Acaa2, B930095G15Rik, Stard8, D030041H20RIK, Bend7, Qsox1, Tcstv5a, Selenos, Ddit3, Rexo5, Pros1, Pla2g12b, Grem2, Atad2b, Gcgr, A630001O12Rik, Naga, Ryr1, Acox2, Pdgfra,
Dmrt2, 4930483J18Rik, Nrk, Aifm2, Aamdc, 1700027A07Rik, Satb2, Rabac1, BC048679, Slc10a4, Taar2, Fbxo6, Hmg20b, Sun2, AW822252, Rhox4g, Grin3b, A830008E24Rik, Dux, Mogat1, Map3k6, Parm1, Smpdl3a, Spsb2, Ifngr2,
Arsb, Abcb9, Zxdb, Cxcl16, Arhgef16, Slc39a4, Csrp1, Snx7, Fam236e, Nelfa, Gas6, Ctsz, Gpat2, Lrrc8e, Amotl2, Efhd2, Prss51, Mfge8, Ttc7, Reg1, Rel, Grk4, Ptger3, Prkag1, Grtp1,
Drp2, Inpp5a, Agrp, Slc1a1, Elovl7, Cryge, Magea13, Pla2r1, Mblac2, Itpkc, Vegfa, Flrt2, Ablim2, Usp17ld, Ube2l6, Meis3, Vgll4, Grid2, Trpm6, AA986860, Kpna7, Chst1, Plpp3, Sfxn5, Nhsl3,
Acp5, Slco2b1, Uts2, Tktl2, Ptdss1, Nkx1-1, S100g, Tnnt2, Add1, Or5g25, Hoxc13, A4galt, Bmyc, Pitx1, Naip6, Ankrd33b, Vsir, Zfp971, Sfmbt2, Hmcn1, Hspb2, Tfpi, Oxsm, Cyp2f2, Grip2,
Nts, Cst11, MGC118608, Plekhh1, Kcne2, Tbc1d9b, Pde10a, Camk2d, Or1e22, Cdh15, Sdf2l1, Rtl5, Trim25, Msx2, Socs1, Ccdc169, Cpxm2, Arhgap1, Tdrd7, Hsdl1, Pepf, Ldoc1, Plet1, Zar1, Eva1a,
Tmem184a, Arhgap8, Myo1e, Trpv4, 3830612M24, Pdp2, Nlrx1, Dppa5a, Folr1, Coro2a, Hmx3, 2900022M12Rik, Dmrtc2, Serpinb6b, Rgs5, Coro2b, Vmn1r193, Cmip, Sdcbp2, H1f0, Plaur, Or6b3, Caskin2, Rgs3, H3c1,
Fstl3, Smoc2, C130040N14Rik, Adam29, Cda, Klf8, Mbp, RP23-394O9.3, Mbd5, A830005F24Rik, BC049807, 1700001F09Rik, Morc4, Mypn, Klk1b11, Ttc39a, 4930452G13Rik, Wnt2, Arg2, Zbtb39, Efna4, Elfn1, Rgma, Strip2, Pvalb,
Pdxk, Echdc2, Chst8, Zfp352, Fam81a, LOC330599, Hsh2d, Ndufv3, Rhox4c, Or52n4b, Tescl, Rffl, Apol7b, Mpzl2, Msmo1, Amn, Tmem62, Utp14b, Myo5b, Ppp2r5b, Mtarc1, Chpt1, Lxn, Zfp672, Sytl4,
Lct, Fdft1, Zfpm1, Serpinb9e, BC016579, Chn2, Atp6v0a1, H4c12, Zfp667, Pou6f2, Hhipl1, H2bc15, Slc13a4, Plekhg1, Prr13, Prkab1, Eeig1, Itpr3, Cpb2, Atp6v1b2, Gm5989, Tlcd3a, Asah1, Stard10, Bicc1,
Ltk, Pramel4, Nox4, Galnt10, Igk-V8, Mpped2, Tulp4, Glipr1, Kiss1r, Scg5, Creb3l2, Zc3hav1l, Qpctl, Phlda1, Lrrc73, Gkap1, Dmrtc1c1, Gata6, Ptges, H4c1, Rin3, Ptprm, Hkdc1, Usp46, Syne1,
D2Ertd168e, Cryab, Zbtb7b, AI646023, Mmel1, Shisa5, Tex2, Hsd11b1, Abca6, Gm5860, Il15, Creld2, Olfml2b, Il34, Casp6, Pth1r, Ido1, Akr1c13, Pglyrp1, Hoxb4, Dll4, Qrich2, F2r, Rnf111, Tpsg1,
Lamc1, Arrdc5, Flt1, Acss2, Gpr83, Tmem191, Gbp8, Ttll6, Gip, Scnn1a, Tspan2os, Serpinb1a, Speer4c1, Casp12, Plpp7, Ihh, Tdrp, Map2k6, Nostrin, Magi3, Stox1, Mapkapk2, Cd55b
